bilateral breast cancer
Homo sapiens, Harmonizome dataset DISEASES Text-mining Gene-Disease Association Evidence Scores

A breast carcinoma that is characterized by an individual having breast cancer in both breasts, either simultaneously or at different times. (Human Disease Ontology, DOID_6741)

Set type: disease
Association: gene-disease associations from automated text-mining of biomedical literature
Measurement: association by text-mining

Genes (56):
BRCA1 BRCA2 CHEK2 PGR ERBB2 GALNT8 ESR1 TP53 RND2 ATM GALNT13 NBR2 GALNT15 ARL17B KIF22 GEN1 GALNT12 RAD51C NBL1 NBR1 PGM1 HSD17B4 GATM KRT5 GALNT3
HSD17B2 GREM1 PTEN ACP1 ARHGEF16 RAD51 PRB3 FBLIM1 MDM4 EGFR FHIT HIC1 HSD17B1 TXNL1 CD27 PALB2 TP73 LALBA AR CDH13 PC MYCL RARB POR HSD17B1P1
SFRP1 DAXX C1QBP SFTPD RB1 CCND1
